Disease: autosomal recessive intellectual developmental disorder 52
Species: Danio rerio
Database: Alliance of Genome Resources disease annotations
Description: An autosomal recessive intellectual developmental disorder that has material basis in homozygous mutation in the LMAN2L gene on chromosome 2q11.
Identifier: DOID:0081215
Synonyms: intellectual disability, autosomal recessive 52; mental retardation, autosomal recessive 52; MRT52
Parent terms: is a autosomal recessive intellectual developmental disorder
Evidence codes: IEA electronic annotation

Associated genes (2):
- lman2lb (lectin, mannose binding 2 like b): implicated via orthology, IEA based on LMAN2L (Hsa)
- lman2la (lectin, mannose binding 2 like a): implicated via orthology, IEA based on LMAN2L (Hsa)
